GO term: organelle membrane contact site
Species: Canis lupus familiaris
Database: Gene Ontology annotations
Description: A zone of apposition between the membranes of an organelle with another membrane, either another membrane of the same organelle, a membrane of another organelle, or the plasma membrane. Membrane contact sites (MCSs) are structured by bridging complexes. They are specialized for communication, including the efficient traffic of small molecules such as Ca2+ ions and lipids, as well as enzyme-substrate interactions.
Identifier: GO:0044232
Synonyms: MCS
Parent terms: is a cellular anatomical structure; part of organelle
Child terms with annotated genes: mitochondria-associated endoplasmic reticulum membrane contact site (21); mitochondrial crista junction (2); nucleus-vacuole junction (1); endoplasmic reticulum-vacuole membrane contact site (1); endoplasmic reticulum-plasma membrane contact site (9); endoplasmic reticulum-trans-Golgi network membrane contact site (3); endoplasmic reticulum-endolysosomal membrane contact site (8)
Aspect: cellular component
Evidence codes: IEA electronic annotation

Genes annotated directly (1):
- ATG2A (autophagy related 2A): is active in, IEA

Genes annotated directly: located in, IEA (10):
ESYT3, MOSPD2, GRAMD1C, STARD3NL, STARD3, RMDN3, GRAMD1B, GRAMD1A, GRAMD2A, OSBPL1A

Further genes annotated to more specific terms (33):
ACSL4, AHCYL1, ATAD3A, ATG14, ATG5, BCAP31, C1orf43, C2CD2L, CANX, EIF2AK3, FATE1, MBOAT7, MICOS13, MICU1, OSBPL10, OSBPL11, OSBPL3, OSBPL5, OSBPL9, PDZD8, PIK3R4, PSEN1, RAB32, SELENON, STIMATE,
STX17, TMCC1, TMEM41B, TMX1, TMX2, TOMM20, TOMM40, VPS13A
